# amrinone

Organism: Homo sapiens
Source: DrugCentral

Targets (7):
- PDE3A (phosphodiesterase 3A): inhibitor; mechanism of action; pIC50 4.78; enzyme
- PDE3B (phosphodiesterase 3B): inhibitor; pIC50 4.51; enzyme
- PDE4A (phosphodiesterase 4A): pIC50 4.39; enzyme
- PDE4B (phosphodiesterase 4B): pIC50 4.39; enzyme
- PDE4C (phosphodiesterase 4C): pIC50 4.39; enzyme
- PDE4D (phosphodiesterase 4D): pIC50 4.39; enzyme
- TTK (TTK protein kinase): pKi 4.09; kinase
